Organism: Homo sapiens
Source: Human Phenotype Ontology gene annotations

Genes with this phenotype in their diseases (1):
- MYD88 (MYD88 innate immune signal transduction adaptor): Waldenström macroglobulinemia (ORPHA:33226, occasional)

Phenotype: Cryoglobulinemia
Increased level of cryoglobulins in the blood. Cryoglobulins are abnormal immunoglobulins, especially IGG or IGM, that precipitate spontaneously when serum is cooled below 37 degrees Celsius.
Identifier: HP:0100778
Synonyms: Cryoprecipitable immune complexes
Parent terms: is a Abnormality of humoral immunity
